SOHLH2 (spermatogenesis and oogenesis specific basic helix-loop-helix 2)
Homo sapiens, ChEA3, Enrichr query co-occurrence library

Content: the 300 genes that most often appear with the factor in gene lists submitted for enrichment analysis

Co-occurring genes (298):
NCOA3, PTP4A3, CCDC169, AURKB, DAZL, LGALS12, CHEK2, VSIG2, SERPINB8, DCLK1, DDR2, XK, DLEC1, CACNA1A, FZD9, MME, KIT, IGFBP2, MYBL2, PDPK1, PCDHB16, BHLHE40, CXCL10, CXXC1, NEFH,
HOOK2, SYT13, CPA4, FGFR1, LMO7, LPAR1, HOOK1, GDF15, CADPS2, TNC, MEST, TINAGL1, CDH15, NR5A2, ADGRL3, PAEP, TIMP3, IGFBP3, NELL2, NMNAT2, DUSP29, CPNE1, ANK1, ASS1, SOX2,
NCAM1, SLC16A9, SLC7A11, LOXL2, SERPINE1, CHD6, EGLN3, DPYSL3, PLPPR3, RYR2, EPHA4, LAMC2, FRY, SORBS1, CYP21A2, GBX2, MAEL, ZFP42, EGR1, SPOCK1, KLF5, SMIM29, PADI2, KLF2, DPYSL2,
SGK3, NIBAN1, SALL4, LRIG1, TXNIP, BNC2, PREX2, DPP4, PDGFC, PPARG, ALPK3, DTNA, CNTNAP2, NANOG, IFITM1, BST2, GLDC, KIF1A, PRNP, LRCH4, FGF13, TTN, RPL39L, PMAIP1, PACSIN1,
PTGS2, EYA1, COLEC11, MYOM2, SORL1, ETV4, GPRC5A, CDKN1A, NEBL, ID3, NPTX2, APOC1, CDH13, PDE4D, CCN2, PRDM14, HMGA2, MOCOS, KLHL13, PMEL, BCL11A, PPM1E, GTSF1, MYOF, RASGRP2,
SULF1, INPP5D, STK31, CXCL12, HTRA1, EFNB2, PITX2, PCDHGA5, ADGRV1, PBX1, KIF26B, COL5A1, BDNF, ELAVL2, TAF7L, GPC6, KCNMA1, SHISA2, PAPPA, BEND4, MYB, TENM2, MYCN, TFCP2L1, CEMIP,
TGFB2, SLC27A2, PPP2R2C, STC1, CELSR1, LEFTY2, GRB14, SH3GL2, PROM1, FRAS1, BCAT1, CRABP1, SGK1, SLC1A1, GREM1, MRTFA, ATP6V0A4, SLC6A2, SALL1, CAMK2B, TEX14, FADS1, ATF3, BMP7, NANOS1,
CRMP1, CSMD1, SYNE1, FOS, CLU, GRHL2, DEPTOR, MYLK, DPPA2, ANKRD1, TESC, PRKCSH, HORMAD1, SLIT2, CREB5, COL4A2, TEX15, KCTD12, NPRL3, KRT18, ROBO1, LEFTY1, PDLIM3, PRDM1, STC2,
CTHRC1, RBFOX1, TFAP2C, FBN1, JAG1, GPAT3, HSPB8, IGF2BP3, MITF, KHSRP, SEMA6A, EFNA2, AFF3, PXDN, UCHL1, A2M, SORBS2, TSPAN7, FHOD3, FN1, ATP1A2, TFPI, MEIS2, NFIA, PARM1,
ANTXR1, TAGLN, NID2, OTX2, JARID2, INHBB, CAMK1D, DNAJC6, MTUS1, ENOX1, CYP1B1, CLDN10, CXCR4, CDH19, NEB, TNIK, PDE4B, KLF4, MN1, MLF2, TENM4, NRG1, CHRDL1, COBL, GFPT2,
LTBP1, LGALSL, HHAT, MSC, RGS2, CELF2, RUNX1T1, ABCA1, ASNS, EMP1, NAV2, DUSP9, ATP1B2, IGF2BP1, VSNL1, INHBA, RNF17, GALNT6, GAL, STAG3, SERPINE2, SH3BGRL2, CRYAB, SOX11, COL2A1,
FBN2, KALRN, THBS1, PIGU, RORA, PDGFRA, COL1A2, FAM13A, H19, UPP1, NRXN3, NRCAM, ESRRB, ELMO1, TOX4, HAS2, LIFR, SATB2, LRP2, CCDC141, RPRM, STMN2, VAV3
